Regulator (lncRNA or gene): BRE-AS1 (BABAM2 antisense RNA 1)
Species: Homo sapiens
Database: LncTarD

Positively regulated targets (1):
- miR-145-5p: Prostate cancer, sponge, cell proliferation(-);apoptosis process(+); PMID 30833361

Negatively regulated targets (1):
- MIR21 (microRNA 21): Triple-negative breast cancer, cell proliferation(-);cell migration(-);cell invasion(-); PMID 34182945
